positive regulation of T cell activation
Canis lupus familiaris, Gene Ontology annotations

Any process that activates or increases the frequency, rate or extent of T cell activation.

Identifier: GO:0050870
Synonyms: positive regulation of T lymphocyte activation; positive regulation of T-cell activation; positive regulation of T-lymphocyte activation; up regulation of T cell activation; up-regulation of T cell activation; upregulation of T cell activation
Parent terms: is a regulation of T cell activation; is a positive regulation of lymphocyte activation; is a positive regulation of leukocyte cell-cell adhesion
Regulates: positively regulates T cell activation
Child terms with annotated genes: T cell costimulation (12); positive regulation of T cell proliferation (46); positive regulation of T cell differentiation (36); positive regulation of alpha-beta T cell activation (22); positive regulation of gamma-delta T cell activation (1); positive regulation of establishment of T cell polarity (2); positive regulation of T cell costimulation (1); positive regulation of T cell activation via T cell receptor contact with antigen bound to MHC molecule on antigen presenting cell (1)
Aspect: biological process
Evidence codes: IBA biological aspect of ancestor; IEA electronic annotation

Genes annotated directly: involved in, IEA (9):
CARD11, CCR2, CD28, FBXO38, KLHL22, LCK, PRKAA1, PYCARD, YWHAG

Genes annotated directly: involved in, IBA (24):
A0A8I3P4A1, A0A8I3P6S7, A0A8I3P6W8, A0A8I3PB96, A0A8I3PDV7, A0A8I3PTF6, A0A8I3PWS3, A0A8I3Q620, A0A8I3QCF9, A0A8I3QZI7, A0A8I3S0A6, A0A8I3S5W6, B2M, DLA-DQA1, DLA-DRB1, HLA-DMA, HLA-DMB, HLA-DOA, HLA-DQB2, HSPD1, LOC119868972, LOC485809, LOC609523, SIRPA

Further genes annotated to more specific terms (85):
- ZP4 (zona pellucida glycoprotein 4)
- IL2RA (interleukin 2 receptor subunit alpha)
- HMGB1 (high mobility group box 1)
- VAV1 (vav guanine nucleotide exchange factor 1)
- NFKBIZ (NFKB inhibitor zeta)
- IL4I1 (interleukin 4 induced 1)
- IL23A (interleukin 23 subunit alpha)
- VSIR (V-set immunoregulatory receptor)
- EP300 (E1A binding protein p300)
- ZBTB7B (zinc finger and BTB domain containing 7B)
- FOXO3 (forkhead box O3)
- PDCD1LG2 (programmed cell death 1 ligand 2)
- CCR7 (C-C motif chemokine receptor 7)
- TNFRSF13C (TNF receptor superfamily member 13C)
- JAK2 (Janus kinase 2)
- MALT1 (MALT1 paracaspase)
- IL1B (interleukin 1 beta)
- SART1 (spliceosome associated factor 1, recruiter of U4/U6.U5 tri-snRNP)
- CAV1 (caveolin 1)
- LEP (leptin)
- IL36B (interleukin 36 beta)
- TGFB1 (transforming growth factor beta 1)
- PTPRC (protein tyrosine phosphatase receptor type C)
- AIF1 (allograft inflammatory factor 1)
- BMI1 (BMI1 proto-oncogene, polycomb ring finger)
- IL6 (interleukin 6)
- BRD2 (bromodomain containing 2)
- ANXA1 (annexin A1)
- RARA (retinoic acid receptor alpha)
- RAG1 (recombination activating 1)
- AMBRA1 (autophagy and beclin 1 regulator 1)
- ABL1 (ABL proto-oncogene 1, non-receptor tyrosine kinase)
- FOXP3 (forkhead box P3)
- DOCK8 (dedicator of cytokinesis 8)
- A0A8I3NB07
- TFRC (transferrin receptor)
- IHH (Indian hedgehog signaling molecule)
- CD40LG (CD40 ligand)
- CD86 (CD86 molecule)
- PRKCZ (protein kinase C zeta)
- PTPN22 (protein tyrosine phosphatase non-receptor type 22)
- IGFBP2 (insulin like growth factor binding protein 2)
- ZBTB16 (zinc finger and BTB domain containing 16)
- ZP3 (zona pellucida glycoprotein 3)
- ZMIZ1 (zinc finger MIZ-type containing 1)
- IL1A (interleukin 1 alpha)
- ICOSLG (inducible T cell costimulator ligand)
- SOCS5 (suppressor of cytokine signaling 5)
- RHOH (ras homolog family member H)
- IL12A (interleukin 12A)
- ZAP70 (zeta chain of T cell receptor associated protein kinase 70)
- SOX4 (SRY-box transcription factor 4)
- CD276 (CD276 molecule)
- CD5 (CD5 molecule)
- NKAP (NFKB activating protein)
- SOX12 (SRY-box transcription factor 12)
- GATA3 (GATA binding protein 3)
- IL4 (interleukin 4)
- RASGRP1 (RAS guanyl releasing protein 1)
- AP3B1 (adaptor related protein complex 3 subunit beta 1)
- HAVCR2 (hepatitis A virus cellular receptor 2)
- IL12RB1 (interleukin 12 receptor subunit beta 1)
- CD80 (CD80 molecule)
- NCK2 (NCK adaptor protein 2)
- TGFBR2 (transforming growth factor beta receptor 2)
- CD27 (CD27 molecule)
- TNFSF14 (TNF superfamily member 14)
- IL18 (interleukin 18)
- DUSP10 (dual specificity phosphatase 10)
- HSPH1 (heat shock protein family H (Hsp110) member 1)
- RASAL3 (RAS protein activator like 3)
- PCK1 (phosphoenolpyruvate carboxykinase 1)
- NCK1 (NCK adaptor protein 1)
- IL15 (interleukin 15)
- ICOS (inducible T cell costimulator)
- TNFSF4 (TNF superfamily member 4)
- FADD (Fas associated via death domain)
- IL12B (interleukin 12B)
- CD274 (CD274 molecule)
- IL21 (interleukin 21)
- CD6 (CD6 molecule)
- XBP1 (X-box binding protein 1)
- SLAMF1 (signaling lymphocytic activation molecule family member 1)
- GLI3 (GLI family zinc finger 3)
- IGF2 (insulin like growth factor 2)
